positive regulation of acetylcholine metabolic process
Mus musculus, Gene Ontology annotations

Any process that increases the rate, frequency or extent of the chemical reactions and pathways involving acetylcholine, the acetic acid ester of the organic base choline. Acetylcholine is a major neurotransmitter and neuromodulator both in the central and peripheral nervous systems. It also acts as a paracrine signal in various non-neural tissues.

Identifier: GO:0060409
Parent terms: is a positive regulation of amine metabolic process; is a regulation of acetylcholine metabolic process
Regulates: positively regulates acetylcholine metabolic process
Child terms with annotated genes: positive regulation of acetylcholine biosynthetic process (1)
Aspect: biological process
Evidence codes: ISO sequence orthology

Genes annotated directly (1):
- Pebp1 (phosphatidylethanolamine binding protein 1): involved in, ISO
